FMN binding
Dictyostelium discoideum, Gene Ontology annotations

Binding to flavin mono nucleotide. Flavin mono nucleotide (FMN) is the coenzyme or the prosthetic group of various flavoprotein oxidoreductase enzymes.

Identifier: GO:0010181
Synonyms: flavin mononucleotide binding
Parent terms: is a ribonucleotide binding; is a anion binding
Aspect: molecular function
Evidence codes: IBA biological aspect of ancestor; IEA electronic annotation; ISS sequence or structural similarity

Genes annotated directly (3):
- redA (NADPH-cytochrome-P450 oxidoreductase): enables, IEA; IBA; ISS PMID:18218133
- redB (NADPH-cytochrome-P450 oxidoreductase): enables, IEA; IBA
- redC (NADPH-dependent diflavin oxidoreductase 1): enables, IEA; ISS; IBA

Genes annotated directly: enables, IBA (4):
DDB_G0286763, DDB_G0267824, ppcdc, DDB_G0289551

Genes annotated directly: enables, IEA (10):
DDB_G0287765, DDB_G0279473, DDB_G0278107, DDB_G0293114, DDB_G0286923, hao, DDB_G0277969, ndufv1, DDB_G0271752, DDB_G0287561
